Organism: Danio rerio
Source: Alliance of Genome Resources disease annotations
Evidence codes: IEA electronic annotation

Associated genes (1):
- fars2 (phenylalanyl-tRNA synthetase 2, mitochondrial): implicated via orthology, IEA based on FARS2 (Hsa), PheRS-m (Dme)

Further genes annotated to more specific terms (159):
rars2, slc13a5a, gls2b, mdh2, kcnt1b, stxbp1a, plcb1l, fgf14, fgf16, dock7, gabrg2, dnm3a, arxa, rnf13, cdkl5, scn4aa, slc35a2, gls2a, kcnt2b, trak1a, ddrgk1, got2b, gnao1b, ugp2b, fgf12a,
ywhag2, scn1laa, slc13a5b, pigp, necap1, kcna2b, piga, scn4ab, dnm1b, cux2a, slc25a22b, idh3g, atp1a2a, fgf22, slc25a55b, dalrd3, kcnq5a, ntrk2a, mdh1ab, fgf5, hap1, slc1a2a, gabra2a, arhgef9b, scn1lab,
fgf10b, stxbp2, ugp2a, fgf4, kcnq2a, kcnq3, rhobtb1, slc25a12, dnm2a, st3gal3b, fgf13a, eef1a1l1, st3gal3a, glsl, dnm1a, gabra5, glsb, slc1a2b, ntrk2b, fgf3, got2a, itpa, alg13, actl6b, fgf11a,
glsa, smc1a, eef1a1l3, cnpy3, aars1, plcb1, slc1a9, fgf20a, ugdh, rhobtb2b, slc12a5a, eef1a1a, scn8aa, mdh1aa, sptan1, arxb, scn1bb, kcnt1a, cdk19, scn5lab, gabrb3, neurod2, fgf13b, grin2bb, slc25a22a,
grin2da, pars2, pigb, tbc1d24, scn8ab, si:ch211-225p5.8, idh3a, scn12aa, uba5, gad1a, cacna1ab, dnm2b, trak1b, fgf10a, cacna1aa, stxbp1b, hnrnpua, slc12a5b, cyfip2, rhobtb2a, wwox, hnrnpub, fgf12b, pacs2, smc1al,
kcnt2a, cad, cdk5rap3, fgf20b, eef1a1l2, sik1, scn1ba, cacna1eb, gabbr2, arhgef9a, gnao1a, eef1a2, gabrb1, cux2b, kcnb1, cdk8, ywhag1, szt2, guf1, gad1b, grin2ba, pigq, slc25a55a, pnkp, synj1,
phactr1, gabra1, dmxl2, ufsp2, arv1, dennd5a, fgf6b, adam22, fgf6a

Disease: neonatal period electroclinical syndrome
An electroclinical syndrome with onset in the neonatal period less than 44 weeks of gestational age.
Identifier: DOID:0050702
Parent terms: is a electroclinical syndrome
Child terms with annotated genes: early infantile epileptic encephalopathy (158); benign neonatal seizures (3); early myoclonic encephalopathy (4)
